# Favism

Organism: Homo sapiens
Source: DisGeNET, all sources
Class: Disease or Syndrome

Score 0.3 or more (1):
G6PD

Score below 0.1, mostly text-mined (10):
ACP1, ALDH9A1, BRCA2, CRYZ, DECR1, FANCD2, MTHFR, NDUFAB1, PDB1, PSEN1

UMLS: C0015702
